Cell type: Follicular cell, Thyroid
Species: Mus musculus
Database: CellMarker 2.0
Papers: Adult mouse and human organoids derived from thyroid follicular cells and modeling of Graves' hyperthyroidism. Proceedings of the National Academy of Sciences of the United States of America 2021 (PMID 34916298)
Tissue: Thyroid
Condition: normal

Marker genes (2):
- Nkx2-1 (NK2 homeobox 1): experiment (PMID 34916298)
- Pax8 (paired box 8): experiment (PMID 34916298)
